Relations of Homo sapiens BEX3 in curated interaction databases, through Pathway Commons

BEX3 interacts with AIMP2 (BioGRID) [PMID 21988832]; BFSP2 (IntAct/BioGRID) [PMID 32296183]; CACYBP (BioGRID) [PMID 21988832]; CBY2 (IntAct/BioGRID) [PMID 32296183]; CCDC116 (IntAct/BioGRID) [PMID 21516116, 25416956]; CCDC85B (IntAct/BioGRID/HPRD) [PMID 16189514]; CLU (IntAct) [PMID 31413325]; CTNNBL1 (IntAct/BioGRID) [PMID 25416956]; DIABLO (BIND/HPRD) [PMID 15178455]; DISC1 (IntAct) [PMID 31413325]; DMWD (IntAct) [PMID 32814053]; DSCR9 (IntAct) [PMID 35914814]; ELAVL4 (IntAct) [PMID 32814053]; EMILIN1 (IntAct/BioGRID) [PMID 25416956, 32296183]; ENKD1 (IntAct/BioGRID) [PMID 32296183]; FGFR3 (IntAct) [PMID 32814053]; FSD2 (IntAct/BioGRID) [PMID 25416956, 32296183]; FTCD (IntAct) [PMID 35914814]; GLE1 (IntAct) [PMID 32814053]; GOLGA8DP (IntAct) [PMID 25416956]; GOLGA8EP (BioGRID) [PMID 25416956]; GOLGA8F (IntAct/BioGRID) [PMID 25416956]; GOLGA8G (IntAct) [PMID 25416956]; HNRNPH1 (BioGRID) [PMID 26760575]; HRAS (IntAct) [PMID 32814053].
BEX3 interacts with HTT (IntAct) [PMID 32814053]; ING4 (IntAct/BioGRID) [PMID 32296183]; ING5 (IntAct/BioGRID) [PMID 32296183]; KRT34 (IntAct/BioGRID) [PMID 32296183]; MCCD1 (IntAct/BioGRID) [PMID 32296183]; MDFI (IntAct/BioGRID) [PMID 32296183]; MIF (BioGRID) [PMID 21988832]; MNAT1 (BioGRID) [PMID 21988832]; MYB (IntAct) [PMID 20195357]; NECAB2 (IntAct/BioGRID) [PMID 25416956, 32296183]; NGFR (IntAct/HPRD) [PMID 10764727, 17355907]; NTRK3 (HPRD) [PMID 10764727]; PTPN13 (HPRD) [PMID 10544233]; S100A1 (IntAct/BioGRID) [PMID 32296183]; S100A2 (BioGRID) [PMID 33961781]; S100P (BioGRID) [PMID 33961781]; S100Z (IntAct/BioGRID) [PMID 32296183]; SIVA1 (BioGRID) [PMID 21988832]; SMAD2 (IntAct) [PMID 20195357]; SMARCD1 (IntAct/BioGRID) [PMID 32296183]; SMPD1 (HPRD) [PMID 11238738]; SPRED1 (IntAct) [PMID 32814053]; TACC3 (IntAct/BioGRID) [PMID 32296183]; TNIK (IntAct) [PMID 31413325]; TRAF1 (HPRD) [PMID 10514511].
BEX3 interacts with TRAF2 (HPRD) [PMID 10514511]; TRAF3 (HPRD) [PMID 10514511]; TRAF4 (HPRD) [PMID 10514511]; TRAF5 (HPRD) [PMID 10514511]; TRAF6 (HPRD) [PMID 10514511]; TSC1 (IntAct) [PMID 17355907]; TSNAX (IntAct/BioGRID) [PMID 32296183]; USHBP1 (IntAct/BioGRID) [PMID 25416956, 32296183]; VTA1 (BioGRID/HPRD) [PMID 16777077, 21988832]; YWHAE (BioGRID/HPRD) [PMID 11278287]; ZNF417 (IntAct/BioGRID) [PMID 32296183].